microRNA set: triglyceride mobilization (GO:0006642)
Species: Homo sapiens
Database: miEAA, GO Annotations indirect mature

microRNAs (65):
hsa-let-7c-5p hsa-miR-122-5p hsa-miR-124-3p hsa-miR-126-3p hsa-miR-128-3p hsa-miR-1289 hsa-miR-129-5p hsa-miR-132-3p hsa-miR-133b hsa-miR-138-5p hsa-miR-142-5p hsa-miR-155-3p hsa-miR-155-5p hsa-miR-17-5p hsa-miR-181a-5p hsa-miR-181b-5p hsa-miR-181c-5p hsa-miR-1911-5p hsa-miR-192-5p hsa-miR-199a-5p hsa-miR-199b-5p hsa-miR-200c-3p hsa-miR-204-5p hsa-miR-215-5p hsa-miR-216a-5p
hsa-miR-217-5p hsa-miR-22-3p hsa-miR-221-3p hsa-miR-23b-3p hsa-miR-27a-3p hsa-miR-27b-3p hsa-miR-29c-3p hsa-miR-3198 hsa-miR-331-3p hsa-miR-335-5p hsa-miR-34a-3p hsa-miR-34a-5p hsa-miR-373-3p hsa-miR-4294 hsa-miR-4309 hsa-miR-432-3p hsa-miR-4474-5p hsa-miR-449a hsa-miR-449b-5p hsa-miR-4802-3p hsa-miR-485-5p hsa-miR-489-3p hsa-miR-499b-5p hsa-miR-500b-3p hsa-miR-502-5p
hsa-miR-514a-3p hsa-miR-514b-3p hsa-miR-520c-3p hsa-miR-543 hsa-miR-548at-5p hsa-miR-548p hsa-miR-624-5p hsa-miR-6514-5p hsa-miR-6784-3p hsa-miR-6862-3p hsa-miR-6869-5p hsa-miR-7151-5p hsa-miR-885-5p hsa-miR-9-5p hsa-miR-92a-3p
